Ferroptosis suppressors, FerrDb: gene and evidence
Organism: Homo sapiens
Each line gives the evidence, then the gene.

PLA2G6 Deficiency Sensitizes Trophoblasts to Ferroptosis [PLA2G6 inhibits Ferroptosis; validated; PMID 33087576] These results demonstrate that iPLA2β acts as a major ferroptosis repressor in a GPX4-independent manner [PLA2G6 inhibits Lipid ROS, Lipid ROS promotes Ferroptosis; validated; PMID 34131139] Phospholipase iPLA2β Averts Ferroptosis By Eliminating A Redox Lipid Death Signal [PLA2G6 inhibits Ferroptosis; validated; PMID 33542532] Together, we speculate that iPLA2β may suppress ferroptosis by regulating iron transport or stored related proteins, which lays a solid theoretical foundation for us to reveal its molecular mechanism in future studies deeply [PLA2G6 promotes SLC7A11, SLC7A11 inhibits Ferroptosis; validated; PMID 35340268] -> PLA2G6
In the present study, we show that miR-424-5p negatively regulates ferroptosis by directly targeting ACSL4 in ovarian cancer cells [miR-424-5p inhibits ACSL4, ACSL4 promotes Ferroptosis; validated; PMID 33038905] -> MIR424
Therefore, our results further implied that the C terminus of DJ-1 mediates the suppression of ferroptosis, and when the C-terminal structure is destroyed, DJ-1 inhibition of ferroptosis is abolished [PARK7 inhibits Ferroptosis; validated; PMID 33024240] DJ-1 suppresses ferroptosis through preserving the activity of S-adenosyl homocysteine hydrolase [PARK7 inhibits Lipid ROS, Lipid ROS promotes Ferroptosis, PARK7 promotes GSH, GSH inhibits Ferroptosis, PARK7 promotes AHCY, AHCY inhibits Ferroptosis; validated; PMID 32144268] The high expression levels of DJ-1 in BeWo cells can resist ferroptosis by regulating the Nrf2/GPX4 signaling pathway [PARK7 inhibits Ferroptosis; validated; PMID 35190654] We then found that DJ-1 attenuated ferroptosis following ATF4 reduction [PARK7 promotes (ATF4/HSPA5), (ATF4/HSPA5) inhibits Ferroptosis; validated; PMID 37820776] -> PARK7
Most importantly, frataxin deficiency enhanced ferroptosis driven by ethanol via evaluating the levels of lactate dehydrogenase, cell morphological changes, mitochondrial labile iron pool, and lipid peroxidation. Conversely, restoring frataxin alleviated the sensitivity to ferroptosis. In addition, frataxin overexpression mitigated the sensitivity of ethanol-induced ferroptosis in HepG2CYP2E1+/+ [FXN inhibits Lipid ROS, Lipid ROS promotes Ferroptosis; validated; PMID 33017621] Suppression of FXN enhanced erastin-induced ferroptosis [FXN inhibits Lipid ROS, Lipid ROS promotes Ferroptosis, FXN inhibits labile iron, labile iron promotes Ferroptosis; validated; PMID 32169822] FXN deficiency impairs thermogenesis and adipogenesis and increases susceptibility to ferroptosis in cultured adipocytes [FXN inhibits Lipid ROS, Lipid ROS promotes Ferroptosis; validated; PMID 31974344] Through a multi-level study from molecule to animal model, these findings uncover the key role of frataxin in inhibiting cardiomyocyte ferroptosis and provide new strategies and perspectives for the treatment of myocardial I/R injury [FXN inhibits Ferroptosis; validated; PMID 37343689] FXN overexpression inhibits ferroptosis in cells by reducing the expression of ACSL4 and TfR1 [FXN inhibits ACSL4, ACSL4 promotes TfR1, TfR1 promotes Ferroptosis; validated; PMID 38266318] -> FXN
Mechanistically, we discovered that siRNA knockdown or pharmacological inhibition of SUV39H1 induced iron accumulation and lipid peroxidation, leading to ferroptosis that disrupted ccRCC cell growth in vitro and in vivo [SUV39H1 inhibits DPP4, DPP4 promotes Ferroptosis; validated; PMID 33643820] -> SUV39H1
All these results suggested that ATF2 inhibited BETi-induced ferroptosis by increasing NRF2 expression [ATF2 promotes NRF2, NRF2 inhibits Ferroptosis; validated; PMID 33008584] ATF2 knockdown enhances sorafenib-induced ferroptosis in GC cells [ATF2 promotes HSPH1, HSPH1 promotes SLC7A11, SLC7A11 inhibits Ferroptosis; validated; PMID 36473315] -> ATF2
Overexpression of Acot1 in cell lines showed noteworthy protection to ferroptosis, while the knock-down of Acot1 sensitized cardiomyocytes to ferroptosis by DIC [ACOT1 inhibits Ferroptosis; validated; PMID 32934217] -> ACOT1
Thus, our results show that loss of Aldh3a2 induces ferroptotic cell death in leukemic cells and is synthetically lethal with GPX4 inhibtion [ALDH3A2 inhibits Ferroptosis; validated; PMID 32458004] ALDH3A2 inhibits ferroptosis in ovarian cancer [ALDH3A2 inhibits Ferroptosis; validated; PMID 37247796] -> ALDH3A2
Loss of function of the tumor suppressor LKB1 enhances sensitivity to ferroptosis in human non-small cell lung cancer cells [LKB1 promotes AMPK, AMPK inhibits ACC1, ACC1 promotes FAS, FAS promotes Ferroptosis; validated; PMID 32883948] STK11 (LKB1) mutation suppresses ferroptosis in lung adenocarcinoma by facilitating monounsaturated fatty acid synthesis [STK11 inhibits Ferroptosis; validated; PMID 38205151] -> STK11
Serum irisin levels are decreased and negatively correlated with disease severity in patients with sepsis, and irisin treatment suppresses ferroptosis and restores mitochondrial function in experimental sepsis [Irisin inhibits Ferroptosis; deduced; PMID 32997405] FNDC5/irisin reduces ferroptosis and improves mitochondrial dysfunction in hypoxic cardiomyocytes by Nrf2/HO-1 axis [FNDC5 promotes NRF2, NRF2 inhibits Ferroptosis, FNDC5 promotes HO-1, HO-1 inhibits Ferroptosis; validated; PMID 35032153] The findings revealed that FNDC5 inhibits sorafenib-induced ferroptosis in HCC cells [FNDC5 promotes (PI3K/Akt), (PI3K/Akt) promotes NRF2, NRF2 inhibits Ferroptosis; validated; PMID 35392237] Overexpression of FNDC5 inhibited HG-induced ferroptosis in MC3T3-E1 cells [FNDC5 inhibits (eIF2α/ATF4/CHOP), (eIF2α/ATF4/CHOP) promotes Ferroptosis; validated; PMID 38555440] FNDC5/Irisin treatment effectively mitigates high glucose-induced neurotoxicity and ferroptosis in HT22 cells [FNDC5 inhibits ACSL4, ACSL4 promotes Ferroptosis; validated; PMID 39414463] -> FNDC5
CircIL4R knockdown impeded oncogenesis and expedited ferroptosis of HCC cells [CircIL4R inhibits miR-541-3p, miR-541-3p inhibits GPX4, GPX4 inhibits Ferroptosis; validated; PMID 32808701] -> CircIL4R
CDH1 silencing or ZEB1 overexpression increased the susceptibility to ferroptosis, whereas CDH overexpression or ZEB1 silencing decreased the susceptibility, in vitro and in vivo [CDH1 inhibits Ferroptosis; validated; PMID 32896720] These results indicate that the inhibition of E-cadherin or the induction of EMT enhance ferroptosis [CDH1 inhibits Lipid ROS, Lpid ROS promotes Ferroptosis, CDH1 inhibits Fe2, Fe2 promotes Ferroptosis; validated; PMID 34801472] E-Cadherin Induced Cell Density-Dependent Inhibition of Ferroptosis [CDH1 promotes GPX4, GPX4 inhibits Ferroptosis, CDH1 inhibits ACSL4, ACSL4 promotes Ferroptosis; validated; PMID 33984142] SNU16 cells lacking E-cadherin (SNU16 sgCDH1) were sensitive to ferroptosis when cultured even at high density [CDH1 inhibits (YAP/TAZ), (YAP/TAZ) promotes Ferroptosis; validated; PMID 36717701] -> CDH1
PVT1 silencing or miR-214 overexpression significantly reduced infarct size and suppressed ferroptosis in vivo [MIR214 inhibits PVT1, PVT1 promotes Ferroptosis; validated; PMID 32827544] Gastric cancer secreted miR-214-3p inhibits the anti-angiogenesis effect of apatinib by suppressing ferroptosis in vascular endothelial cells [MIR214 inhibits ACSL4, ACSL4 promotes Ferroptosis; validated; PMID 38370339] Mechanistically, miR-214-3p inhibited macrophage ferroptosis by downregulating TFRC expression, thereby inhibiting macrophage M1 polarization and inflammation and alleviating the progression of DED [MIR214 inhibits TFRC, TFRC promotes Ferroptosis; validated; PMID 39567416] -> MIR214
Here, we screened 571 UPS-related E1, E2, and E3 genes in a human pancreatic cancer cell line (PANC1) and identified the upregulation of NEDD4-like E3 ubiquitin protein ligase (NEDD4L) as a novel ferroptosis suppressor [NEDD4L inhibits LTF, LTF promotes Ferroptosis; validated; PMID 32811647] Nedd4l deficiency in IECs promotes IEC ferroptosis, resulting in barrier integrity damage [NEDD4L promotes SLC3A2, SLC3A2 promotes GPX4, GPX4 inhibits Ferroptosis; validated; PMID 39688910] -> NEDD4L
Trf-LKO mice display iron-deficiency anemia, iron overload in tissues, and susceptibility to liver damage via ferroptosis [TF inhibits Ferroptosis; validated; PMID 32374849] -> TF
Inhibition of BET and the proteasome triggers ferroptosis cell death [BRD2 inhibits Ferroptosis; deduced; PMID 32937365] -> BRD2
Inhibition of BET and the proteasome triggers ferroptosis cell death [BRD3 inhibits Ferroptosis; deduced; PMID 32937365] -> BRD3
Inhibition of BET and the proteasome triggers ferroptosis cell death [BRDT inhibits Ferroptosis; deduced; PMID 32937365] -> BRDT
Collectively, these results suggest that DECR1 expression protect cells from oxidative stress and that DECR1 knockdown-induced cell death is primarily mediated by induction of ferroptosis [DECR1 inhibits Lipid ROS, Lipid ROS promotes Ferroptosis; validated; PMID 32686647] -> DECR1
Inhibition of GLRX5 promotes ferroptotic cell death of HNC cells [GLRX5 inhibits Lipid ROS, Lipid ROS promotes Ferroptosis; validated; PMID 32685019] GLRX5 upregulation increased the protective Exo effect on UV-induced skin and EPC damage by inhibiting ferroptosis, inflammatory cytokine expression and excessive collagen degradation [GLRX5 inhibits Ferrpotosis; screened; PMID 38100056] -> GLRX5
NCOA3 as a coactivator synergized with NR5A2 to prevent BETi induced ferroptosis [NCOA3 inhibits Lipid ROS, Lipid ROS promotes Ferroptosis; deduced; PMID 32536370] -> NCOA3
NCOA3 as a coactivator synergized with NR5A2 to prevent BETi induced ferroptosis [NR5A2 inhibits Lipid ROS, Lipid ROS promotes Ferroptosis; deduced; PMID 32536370] -> NR5A2
PANX2 Silencing Promotes Ferroptosis in PCa Cells [PANX2 inhibits Fe2, Fe2 promotes Ferroptosis, PANX2 inhibits MDA, MDA promotes Ferroptosis; validated; PMID 32547072] -> PANX2
Rheb1 protects against cisplatin-induced tubular cell death and acute kidney injury via maintaining mitochondrial homeostasis [RHEBP1 inhibits Ferroptosis; validated; PMID 32404875] -> RHEBP1
TFAP2A Inhibition Promotes Ferroptosis [TFAP2A inhibits Fe2+, Fe2+ promotes Ferroptosis; validated; PMID 32432738] TFAP2A acts as a negative regulator for ferroptosis in LUAD cells [TFAP2A promotes SLC7A11, SLC7A11 promotes GPX4, GPX4 inhibits Ferroptosis; validated; PMID 39026029] -> TFAP2A
